Organism: Aspergillus nidulans FGSC A4
Source: Gene Ontology annotations
Aspect: biological process
Evidence codes: IEA electronic annotation

Genes annotated directly (2):
- ANIA_00673 (actin-related protein 2): involved in, IEA
- ANIA_08065 (actin-related protein 2/3 complex subunit 3): involved in, IEA

Further genes annotated to more specific terms (1):
ANIA_08874

GO term: establishment of mitochondrion localization
The directed movement of the mitochondrion to a specific location.
Identifier: GO:0051654
Synonyms: establishment of mitochondria localization; establishment of mitochondrion localisation; mitochondria positioning; mitochondrial migration; mitochondrion positioning
Parent terms: is a mitochondrion localization; is a establishment of organelle localization
Child terms with annotated genes: establishment of mitochondrion localization, microtubule-mediated (1)
